Gene list: Infantile Fibrosarcoma
Species: Homo sapiens
Database: Harmonizome dataset DisGeNET Gene-Disease Associations
Link: https://www.disgenet.org/browser/0/1/0/C0334459
Set type: disease
Association: gene-disease associations curated from genetic association studies
Measurement: genetic association by data aggregation from genome-wide association and other genetic association studies

Genes (17):
BCL6, BRAF, CD6, COL1A1, EML4, ETV6, MIB1, MKI67, NTRK1, NTRK3, PDGFB, PTHLH, S100A1, S100B, SMARCA1, TFE3, TPM3
